Set: PMC10224979-41598 2023 35468 MOESM4 ESM.xlsx-1105 Converted Up genes-Supplementary File 1 DEGs FECD Vs Control
Species: Homo sapiens
Database: Enrichr library Rummagene signatures
Study: PMC10224979
Set type: gene sets mined from supplementary tables of open-access papers
Resource: https://rummagene.com/

Labelled up (719):
DECR2, C1QTNF6, ST3GAL5, ALAS2, DOCK8, EDN3, TTYH3, AMZ1, USP17L28, CCR1, ADAM12, RBFOX1, ADCY2, BST2, MAST3, C1QA, ADGRA2, ADGRE5, CDC7, TMEM130, CCDC188, ADAM28, GPC4, C1QC, APELA,
LCAT, FGL2, PEAR1, BST1, USP17L1, MYRF, GATA6, RAB36, TENM2, CFI, RASGRP2, SCN8A, SYT12, ALX4, LRRC37B, XYLT1, CDON, RARRES1, FGF17, CPLANE1, USP17L17, ITGB2, FRY, TGFB2, TMEM35B,
CRYBB2, CD93, TBX1, C3, ZBTB3, LIME1, PROS1, GPR171, LMX1B, DNAH6, COCH, TREM2, NTN4, LY75-CD302, HBD, DFFB, ADGRE2, UPP2, SLC11A1, SRPX2, PLTP, LYN, NPM2, GABRE, RAB40A,
SERPINA1, RAB11FIP1, RDH5, SELL, ARX, CFAP54, RHOJ, PLEKHG1, ANKRD61, ZNF852, MATN3, H6PD, CSF1R, EFEMP1, IGSF6, PTPRJ, CEP295NL, ADAMTS12, F5, ANK3, HAMP, SLC40A1, CPVL, PIEZO2, IGFBP7,
RARRES2, CPLANE2, MAPK12, HHIPL1, CES4A, MCC, PALM2AKAP2, USP17L24, C1RL, FCGR1BP, TNS3, TRIM34, KCNE3, PLXND1, LOXL1, FCER1G, A2M, ECM2, IFI44L, TCTN1, PLEKHH1, FAM234A, MYBPH, SCCPDH, TAS2R13,
SAA1, HSD17B2, NPAS3, IFI44, OR51E2, GPX7, LRRC32, SLC2A10, FLRT2, SPEG, TIA1, APOL4, NKD2, TAS2R46, PRICKLE1, EDDM13, MELTF, ANTXR1, USP41P, FAM174B, CFAP90, CLEC2D, MARCO, NALF1, DENND6B,
PTK7, LILRA3, HLCS, CADM3, ANK2, GPR34, JAK3, NTN3, NCKAP5, ITGB8, EDNRA, GNB3, TRIM65, CHI3L1, SLC26A4, TAS2R30, SULF2, PHLDB1, CDH11, PDZRN4, TAS2R19, GBP1, USP17L10, CSF2RB, PRDM6,
SPI1, TSHR, PRB1, DGKI, CLDN15, ANGPT1, RNF135, TIMP1, NCF4, KIFC3, RGL2, CLEC5A, ENPEP, OLFML2B, PREX1, TTLL3, MSR1, IL4I1, ADAM33, MLKL, LXN, RGS22, EBF4, PRSS23, SPIDR,
TBC1D10C, RAB40B, TRIM17, IGF1, COL4A2, AFAP1, STAT2, TTLL4, PRH2, POGLUT3, TAS2R36, HEG1, PCP4, EZHIP, TSNAXIP1, BGN, EVI2B, FCGR3A, MMP25, GPR65, CACNB4, CBX8, CLIC6, NMI, GFRA1,
NNMT, TMEM254, SLC43A3, NEB, PRH1, VSIG10L2, JADE2, FLRT1, P3H2, PLCB2, AOX1, TGFB3, BMP3, HLA-DRB3, CORO1A, SH3RF3, SHROOM4, MSMP, ANKRD53, SLC16A12, MORC4, KCNIP2, DYNC2H1, PRR15, DNAAF4,
SMAD6, FCGR2B, CFAP46, NOX4, IGFBP2, USP17L19, PDPN, USP17L7, H3C13, SVEP1, ADGRB2, SCRG1, RAB11FIP3, POSTN, LY75, MAPK11, LILRA4, MADCAM1, USP17L5, USP17L2, SNED1, PDGFRB, USP17L25, LILRB5, NUTM2B,
CEMIP, TPCN2, PLXNA1, PAPSS2, RAB40AL, SCIMP, USP17L15, PABPC1L, AEBP1, LILRB2, HERC6, C1QTNF1, GRAMD2A, TENM4, CCDC80, LYVE1, SPTBN5, SPINT1, SFXN2, PRICKLE4, KRT7, ARVCF, PIK3AP1, AIF1, STAG3,
PRB2, TAS2R50, TSPAN4, SULT1A4, PXDN, BSN, KISS1, VSIG4, PRB3, PDGFB, ANKRD23, HCK, USP17L13, SELPLG, USP18, NEGR1, ECHDC2, SETBP1, CTHRC1, LGALS9, CYTH4, GBP2, MMP9, HBB, ZFP82,
HSPG2, GBP3, USP17L20, MAP3K12, CXCR6, CCDC69, HNMT, TMEM45A, CNTN3, PDE10A, PARP12, SULF1, VWA2, TYRO3, PLEKHA4, SLC16A9, NUTM2F, MGP, GSC, BMP6, ANKAR, EPS8, CCDC136, GNS, SCUBE3,
YPEL4, SPATA17, FUT2, SAA2, GALNT10, LAMP3, USP17L26, FAM227A, IQSEC3, LAMA5, GALNT1, COL26A1, KRT81, CFAP44, LGALS9C, USP17L6P, SPAG17, ATP6V0A4, C4B_2, PCSK6, CA1, IFITM3, FCGR1A, ODF2L, PSTPIP1,
ITIH5, DMBT1, H3C14, MS4A4E, HBA2, USP17L30, WNT4, USP17L27, USP17L3, SERPINB3, PCSK1, PGGHG, CYBB, OSMR, IGFBP4, SPDYE4, RDH10, MEGF6, DCDC2, MNDA, ZNF454, SYT15, FGD3, SELENON, KRT80,
P2RY14, CD14, SPTB, LIPT2, TPM1, OXTR, LRRC37A2, C4A, VSIR, H3C15, LYZ, SASH3, TTYH1, PDE5A, DAB1, OLFML3, C2, RNPEPL1, C1QB, SUSD2, TMEM80, LDLRAD4, PRR5L, ESM1, TAS2R33,
FRZB, FAP, USP17L18, TIPE2, RNASEL, AGRN, HLA-DRB4, SPARC, SEC31B, DEPP1, TRAIP, CES3, GUCY1A2, CALHM2, MFAP2, ANTXR2, SYNE3, COL5A1, LTBP2, PKD2, MGAT3, PLAC9, RECQL4, KCNT2, ADGRA3,
PACS1, FGR, MARVELD1, KLHL4, LILRA2, UBA7, TENM3, THBS3, CAPN6, ANKRD1, USP17L21, USP17L4, BAMBI, IGIP, HLA-DRB1, BOC, THEMIS2, PCDH10, C4B, MYO1G, CYBC1, CROCC, PDE11A, IQCE, SLC2A5,
NXPE4, MEST, MME, GPX8, ANKMY1, MRC1, ADAMTSL4, ZCCHC24, SLC34A3, USP17L8, CYBRD1, TRPV1, GRAP2, MS4A7, MDFIC, CHST6, ANKH, ITGAX, COL3A1, CD163, TAS2R4, BDKRB2, GPRIN2, TBXA2R, BDNF,
SEZ6L2, ALPK2, ADCY6, SLC46A1, ALOX5AP, CD200, GDF5, PRR16, THSD4, LRP5, PTPRU, RNASE1, TAS2R20, RASGRF2, APOC1, VCAN, ICA1, HTR1D, ZNF880, RECK, NPR3, ATOH8, LRRC37A, MCOLN2, APOL2,
GGT5, CYP24A1, DISP1, STAB1, CDH24, IL10RB, TP53I11, SERPINB4, SLC15A3, PXMP4, AGAP1, SULT1A1, PYHIN1, APBA2, APLN, NEURL1B, CRYGS, PPP1R9A, THBD, CTSA, SLC27A6, THBS2, TCIRG1, VSIG1, CCDC68,
AK5, OR51C1, CELF6, DAAM2, SULT1A3, FCGR2A, CCDC154, SPP1, SHROOM1, MRI1, TRANK1, NUTM2D, NRP1, RIPK3, ARHGAP28, MOXD1, CHEK2, USP17L29, HDAC4, SLC44A2, IFITM2, ANKRD33B, CDK6, METTL24, LAPTM5,
MAVS, SLF1, COL1A1, PALLD, HLA-DRB5, COL6A2, COL4A1, RABL2A, ITGA11, HLA-DRA, SLC18A2, SEMA4F, L3MBTL3, BIVM, TNC, SKP2, APOL3, TNFRSF11B, CRB2, SLC6A20, ATP11A, ADAMTS7, TAS2R3, CD74, SFI1,
PAQR8, CMKLR1, GOLM1, MCOLN3, ARHGAP18, SGK2, MDK, SEMA5A, FUT2BP, DCLK1, FCGR2C, RNF112, MRGPRF, ALDH3B1, HBA1, TAS2R43, RNF207, TMEM63A, CASTOR3P, CAD, CDC42EP1, NUTM2G, USP17L11, ZNF469, LOX,
SULT1A2, LILRB1, NUTM2E, RABL2B, NSUN7, ADORA1, MPEG1, DDX60, GLIPR2, VLDLR, NEK6, CASTOR2, TAS2R31, HEMGN, TNFRSF25, SQOR, FHL2, CYP27A1, ERCC6L, CHST5, TNFRSF1B, MS4A4A, IL15, ABCA6, MMP2,
MLLT1, MVB12B, PARP4, CCND2, PNMA2, TSPAN18, USP17L12, TINAGL1, SPAG6, PRB4, PARP9, FBN1, DTX4, SERPINA3, LILRA1, USP17L22, STOX2, PADI2, CYP2D7, ACCS, RAB11FIP4, NUTM2A, ITGA3, CLSTN3, XAF1,
PRKCH, MCAM, COL6A1, ZDHHC12, KLHDC7A, CACNA1F, GALNT7, GPC3, NDST1, SAMHD1, FN1, CLDN2, IFI30, CFH, TAS2R45, ZKSCAN7, CLHC1, ABCB1, GDPD5, CFAP70, PCDHAC2, CYP2D6, LILRA6, JAZF1, LGALS9B,
TBC1D16, BMP1, FCGR3B, AKAP12, GALNT14, SYT15B, KCNQ4, COL8A1, LRRC37A3, RCAN1, FGF9, SLC13A4, ELMOD2, FMNL1, XRCC3, NREP, BRICD5, APOL1, TYROBP
